# double-stranded DNA binding

Organism: Bos taurus
Source: Gene Ontology annotations
Aspect: molecular function
Further genes annotated only to more specific terms: 997
Evidence codes: IBA biological aspect of ancestor; IDA direct assay; IEA electronic annotation; ISS sequence or structural similarity

Binding to double-stranded DNA.

Genes annotated directly (21):
- HMGB2 (high mobility group box 2): enables, IDA PMID:8339930; IDA PMID:8461290; IEA
- FOS (Fos proto-oncogene, AP-1 transcription factor subunit): enables, ISS; IEA
- PCID2 (PCI domain containing 2): enables, IEA; IBA
- MSH2 (mutS homolog 2): contributes to, IEA; IBA
- HMGB3 (high mobility group box 3): enables, IDA PMID:8339930
- CENPX (centromere protein X): contributes to, ISS; IEA
- CGAS (cyclic GMP-AMP synthase): enables, ISS; IBA; IEA
- NR4A1 (nuclear receptor subfamily 4 group A member 1): enables, ISS
- SPRTN (SprT-like N-terminal domain): enables, ISS; IEA
- POLR3F (RNA polymerase III subunit F): enables, IEA; ISS
- RAD51 (RAD51 recombinase): enables, IEA; ISS; IBA
- MSH5 (mutS homolog 5): contributes to, IBA
- XRCC6 (X-ray repair cross complementing 6): contributes to, IBA | enables, IEA
- NEIL3 (nei like DNA glycosylase 3): enables, ISS
- PQBP1 (polyglutamine binding protein 1): enables, ISS
- HMGB1 (high mobility group box 1): enables, IDA PMID:8339930; IDA PMID:8461290
- MSH6 (mutS homolog 6): contributes to, IBA
- WDR48 (WD repeat domain 48): enables, IEA; ISS
- CENPS (centromere protein S): contributes to, IEA; ISS
- DHX9 (DExH-box helicase 9): enables, IEA; ISS
- KIN (Kin17 DNA and RNA binding protein): enables, IBA; IEA

Genes annotated directly: enables, IEA (40):
- A0AAA9TI49
- ARID4A (AT-rich interaction domain 4A)
- ATF3 (activating transcription factor 3)
- BRCA2 (BRCA2 DNA repair associated)
- CGGBP1 (CGG triplet repeat binding protein 1)
- CRY1 (cryptochrome circadian regulator 1)
- E1BMK2
- FOSB (FosB proto-oncogene, AP-1 transcription factor subunit)
- FOSL1 (FOS like 1, AP-1 transcription factor subunit)
- FOSL2 (FOS like 2, AP-1 transcription factor subunit)
- JDP2 (Jun dimerization protein 2)
- LMNB1 (lamin B1)
- LOC132342110 (zinc finger protein 271-like)
- MCM10 (minichromosome maintenance 10 replication initiation factor)
- MND1 (meiotic nuclear divisions 1)
- NKX2-8 (NK2 homeobox 8)
- NLRP1 (NLR family pyrin domain containing 1)
- PAX4 (paired box 4)
- POLG2 (DNA polymerase gamma 2, accessory subunit)
- PURB (purine rich element binding protein B)
- RAD51AP1 (RAD51 associated protein 1)
- RAD51B (RAD51 paralog B)
- REXO4 (REX4 homolog, 3'-5' exonuclease)
- RXRA (retinoid X receptor alpha)
- SARM1 (sterile alpha and TIR motif containing 1)
- SMAD2 (SMAD family member 2)
- SMAD3 (SMAD family member 3)
- SP1 (Sp1 transcription factor)
- SUB1 (SUB1 regulator of transcription)
- TARDBP (TAR DNA binding protein)
- TDG (thymine DNA glycosylase)
- TDP1 (tyrosyl-DNA phosphodiesterase 1)
- TEF (TEF transcription factor, PAR bZIP family member)
- TOP1 (DNA topoisomerase I)
- TREX1 (three prime repair exonuclease 1)
- WHR1 (winged helix repair factor 1)
- ZCCHC3 (zinc finger CCHC-type containing 3)
- ZMPSTE24 (zinc metallopeptidase STE24)
- ZNF454 (zinc finger protein 454)
- ZSCAN16 (zinc finger and SCAN domain containing 16)

Genes annotated directly: enables, IBA (14):
PSMC3IP, H1-10, H1-4, H1-2, H1-1, SMC3, H1-0, H1-8, DMC1, H1-7, SETMAR, NUCKS1, H1-9, H1-3

Identifier: GO:0003690
Synonyms: dsDNA binding
Parent terms: is a DNA binding
Child terms with annotated genes: double-stranded telomeric DNA binding (7); double-stranded methylated DNA binding (5); mismatched DNA binding (12); hemi-methylated DNA-binding (4); supercoiled DNA binding (4); DNA-DNA tethering activity (3); sequence-specific double-stranded DNA binding (1005)
